Disease: Aromatase deficiency
Species: Homo sapiens
Database: Orphanet rare diseases and associated genes
Description: A rare disorder that disrupts the synthesis of estradiol, resulting in hirsutism of mothers during gestation of an affected child; pseudohermaphroditism and virilization in women; and tall stature, osteoporosis and obesity in men.
Identifier: ORPHA:91
Parent terms: is a 46,XX difference of sex development induced by fetoplacental androgens excess; is a Rare genetic premature ovarian failure; is a Rare male infertility due to hypothalamic-pituitary-gonadal axis disorder of genetic origin; is a Rare female infertility due to hypothalamic-pituitary-gonadal axis disorder of genetic origin; is a Rare non-acquired premature ovarian failure; is a Rare male infertility due to hypothalamic-pituitary-gonadal axis disorder; is a Rare female infertility due to hypothalamic-pituitary-gonadal axis disorder; is a Rare disorder related with pregnancy, childbirth and puerperium

Associated genes (1):
- CYP19A1 (cytochrome P450 family 19 subfamily A member 1): disease-causing germline mutation(s) (loss of function), PMID:21521281
